Disease: Bartter disease type 3
Species: Mus musculus
Database: Rat Genome Database disease ontology annotations
Description: A Bartter disease that has material basis in homozygous or compound heterozygous mutation in the kidney chloride channel B gene (CLCNKB) on chromosome 1p36.
Identifier: DOID:0110144
Synonyms: BARTS3; Bartter syndrome, classic; Bartter syndrome, type 3
Parent terms: is a Bartter disease
Child terms with annotated genes: Bartter Syndrome Type 3, with Hypocalciuria (1)
Evidence codes: IAGP association of genotype and phenotype; ISO sequence orthology

Genes annotated directly (2):
- Clcnkb (chloride channel, voltage-sensitive Kb): IAGP from MouseDO; ISO from CTD; ISO from OMIM; 1 more
- Slc12a1 (solute carrier family 12, member 1): ISO from ClinVar PMID:25741868
